NFATC1 (nuclear factor of activated T cells 1) (part 4 of 5)
Homo sapiens, GTRD 20.06

Method: at least one ChIP-seq meta-cluster of the factor in the promoter, -1000 to +100 bp from the transcription start site

Bound genes, continued:
MFF MFF-DT MFHAS1 MFN1 MFN2 MFNG MFSD1 MFSD11 MFSD12 MFSD2A MFSD8 MGA MGAT1 MGAT2 MGAT4A MGAT4B MGAT5 MGC16275 MGLL MGME1 MGMT MGP MGRN1 MGST1 MGST2
MGST3 MHENCR MIA2 MIA2-AS1 MIA3 MIATNB MIB1 MIB2 MICA MICAL1 MICAL2 MICAL3 MICALL1 MICALL2 MICB MICOS10 MICOS10-DT MICOS13 MICU1 MICU2 MICU3 MID1 MID2 MIDEAS MIDN
MIEF1 MIEF2 MIEN1 MIER2 MIER3 MIF MIF4GD MIF4GD-DT MIGA1 MIGA2 MIIP MILIP MILR1 MIMS1 MINCR MINDY1 MINDY2 MINDY2-DT MINDY3 MINPP1 MIOS MIP MIPEPP3 MIPOL1 MIR100HG
MIR103A2 MIR106B MIR107 MIR1206 MIR1245B MIR1284 MIR1289-1 MIR1295A MIR1302-3 MIR130AHG MIR137HG MIR146B MIR150 MIR151A MIR152 MIR153-1 MIR1538 MIR155HG MIR17HG MIR181A2HG MIR1827 MIR191 MIR1915 MIR193A MIR193BHG
MIR199A2 MIR210HG MIR2113HG MIR216A MIR219A1 MIR22HG MIR23A MIR25 MIR27A MIR299 MIR30A MIR3123 MIR3124 MIR3137 MIR3138 MIR3142HG MIR3143 MIR3154 MIR3165 MIR3178 MIR3180-5 MIR3181 MIR3188 MIR3189 MIR3190
MIR3195 MIR3197 MIR3199-2 MIR31HG MIR320A MIR345 MIR3591 MIR3613 MIR3622B MIR3662 MIR3667HG MIR3678 MIR378D2HG MIR378G MIR3912 MIR3913-1 MIR3928 MIR3936HG MIR3939 MIR3944 MIR3945HG MIR3973 MIR411 MIR4257 MIR4258
MIR4291 MIR4307 MIR4307HG MIR4322 MIR4420 MIR4434 MIR4435-2HG MIR4436A MIR4439 MIR4449 MIR4453HG MIR4458HG MIR4466 MIR4470 MIR4471 MIR4479 MIR4482 MIR4493 MIR4494 MIR4497 MIR4502 MIR4505 MIR4512 MIR4515 MIR4519
MIR4520-2 MIR4521 MIR4522 MIR4536-1 MIR4537 MIR4638 MIR4644 MIR4645 MIR4665 MIR4674 MIR4695 MIR4699 MIR4701 MIR4705 MIR4708 MIR4710 MIR4715 MIR4716 MIR4719 MIR4727 MIR4733 MIR4733HG MIR4734 MIR4749 MIR4754
MIR4757 MIR4767 MIR4801 MIR498 MIR4999 MIR5087 MIR5091 MIR5093 MIR5188 MIR5194 MIR542 MIR548AL MIR548AW MIR5587 MIR5588 MIR5692A2 MIR5695 MIR5696 MIR5700 MIR574 MIR5787 MIR584 MIR596 MIR6077 MIR6083
MIR6089 MIR6090 MIR6127 MIR616 MIR620 MIR638 MIR6508 MIR6509 MIR6737 MIR6781 MIR6790 MIR6797 MIR6804 MIR6807 MIR6821 MIR6833 MIR6853 MIR6867 MIR6880 MIR6892 MIR7-3 MIR7-3HG MIR7155 MIR7156 MIR760
MIR762 MIR762HG MIR7845 MIR7849 MIR7975 MIR93 MIR933 MIR99AHG MIRLET7A2 MIRLET7I MIRLET7IHG MIS12 MIS18A MIS18BP1 MISFA MITD1 MITF MIX23 MKKS MKLN1 MKLN1-AS MKNK1 MKNK2 MKRN1 MKRN2
MKRN2OS MKRN3 MKS1 MLEC MLF1 MLF1-DT MLF2 MLH1 MLH3 MLKL MLLT1 MLLT10 MLLT3 MLLT6 MLST8 MLX MLXIP MLYCD MMAB MMACHC MMADHC MMD MME MMEL1 MMP1
MMP11 MMP14 MMP16 MMP2 MMP24OS MMP28 MMRN1 MMRN2 MMS19 MMS22L MMUT MNAT1 MND1 MNMIP1 MNS1 MNT MOAP1 MOB1A MOB1B MOB2 MOB3A MOB3C MOB4 MOCOS MOCS1
MOCS2 MOCS2-DT MOCS3 MOGS MON1A MON1B MON2 MORC2 MORC3 MORC4 MORF4L1 MORF4L2 MORN1 MORN2 MORN3 MORN4 MORN5 MOSMO MOSPD1 MOSPD2 MOSPD3 MOV10 MOV10L1 MPC1 MPC2
MPDU1 MPDU1-AS1 MPDZ MPG MPHOSPH10 MPHOSPH6 MPHOSPH8 MPHOSPH9 MPI MPIG6B MPLKIP MPND MPO MPP3 MPPE1 MPRIP MPST MPV17 MPV17L2 MPZ MPZL1 MPZL2 MPZL3 MRAS MRC2
MRE11 MRFAP1 MRFAP1L1 MRFAP1L2 MRGBP MRI1 MRM1 MRM2 MRM3 MRNIP MRNIP-DT MROH1 MROH6 MRPL1 MRPL10 MRPL11 MRPL12 MRPL13 MRPL14 MRPL15 MRPL16 MRPL17 MRPL18 MRPL19 MRPL2
MRPL20 MRPL20-AS1 MRPL21 MRPL22 MRPL24 MRPL27 MRPL28 MRPL3 MRPL30 MRPL32 MRPL33 MRPL34 MRPL35 MRPL36 MRPL37 MRPL38 MRPL39 MRPL4 MRPL40 MRPL42 MRPL43 MRPL44 MRPL45 MRPL46 MRPL47
MRPL48 MRPL49 MRPL50 MRPL51 MRPL52 MRPL53 MRPL54 MRPL55 MRPL57 MRPL58 MRPL9 MRPS10 MRPS11 MRPS12 MRPS14 MRPS15 MRPS16 MRPS17 MRPS18A MRPS18B MRPS18C MRPS2 MRPS21 MRPS22 MRPS23
MRPS24 MRPS25 MRPS26 MRPS27 MRPS28 MRPS30 MRPS30-DT MRPS31 MRPS31P1 MRPS31P5 MRPS33 MRPS34 MRPS35 MRPS5 MRPS6 MRPS7 MRPS9 MRRF MRS2 MRTFA MRTFB MRTO4 MS4A1 MS4A14 MS4A18
MS4A7 MSANTD2 MSANTD2-AS1 MSANTD3 MSANTD4 MSC MSC-AS1 MSGN1 MSH2 MSH3 MSH5 MSH5-SAPCD1 MSH6 MSL1 MSL2 MSL3 MSL3P1 MSLNL MSMP MSN MSR1 MSRA MSRB1 MSRB2 MSRB3
MST1 MST1R MSTO1 MSX1 MT-ND4 MT-RNR1 MT-TA MT-TC MT-TF MT-TN MT-TP MT-TY MT1A MT1E MT1X MT2A MTA1 MTA2 MTA3 MTAP MTARC2 MTATP6P24 MTBP MTCH1 MTCH2
MTCL1 MTCL2 MTCO1P51 MTCO3P12 MTCO3P24 MTCP1 MTDH MTERF1 MTERF2 MTERF3 MTERF4 MTF1 MTF2 MTFMT MTFR1 MTFR1L MTFR2 MTG1 MTG2 MTHFD1 MTHFD1L MTHFD2 MTHFD2L MTHFR MTHFS
MTHFSD MTIF2 MTIF3 MTLN MTM1 MTMR1 MTMR10 MTMR12 MTMR14 MTMR2 MTMR3 MTMR4 MTMR7 MTMR9 MTMR9LP MTNAP1 MTND2P28 MTND3P21 MTND5P11 MTND6P14 MTND6P3 MTND6P4 MTO1 MTOR MTPAP
MTPN MTR MTRES1 MTRF1 MTRF1L MTRFR MTRR MTSS1 MTSS2 MTTP MTUS1 MTX1 MTX2 MTX3 MUC1 MUC12-AS1 MUC17 MUS81 MUTYH MVB12A MVB12B MVD MVK MVP MX1
MX2 MXD1 MXD4 MXI1 MXRA7 MXRA8 MYADM MYBBP1A MYBL1 MYC MYCBP MYCBP2 MYCBP2-AS1 MYCNOS MYCT1 MYD88 MYDGF MYEOV MYG1 MYH10 MYH9 MYH9-DT MYL12-AS1 MYL12A MYL12B
MYL5 MYL6 MYL6B MYL6B-AS1 MYLIP MYLK3 MYNN MYO10 MYO15A MYO15B MYO18A MYO19 MYO1B MYO1B-AS1 MYO1C MYO1E MYO1F MYO5A MYO5B MYO5C MYO6 MYO9A MYO9B MYOF MYOM2
MYORG MYPOP MYRF MYRIP MYSM1 MYZAP MZF1 MZT1 MZT2A MZT2B N4BP1 N4BP2 N4BP2L2 NAA10 NAA15 NAA16 NAA20 NAA25 NAA30 NAA35 NAA38 NAA40 NAA50 NAA50P2 NAA60
NAA80 NAALADL2 NAB1 NAB2 NABP1 NABP2 NACA NACC2 NADK NADK2 NADSYN1 NAE1 NAF1 NAGA NAGK NAGLU NAGPA NAGS NAIF1 NALCN NALT1 NAMPT NAMPT-AS1 NANOS3 NANP
NANS NAP1L1 NAP1L4 NAPA NAPB NAPEPLD NAPG NAPRT NAPSB NARF NARF-AS2 NARS1 NARS2 NASP NAT1 NAT10 NAT9 NATD1 NAV2 NAV3 NAXD NAXD-AS1 NAXE NBAS NBDY
NBEA NBEAL1 NBEAL2 NBN NBPF1 NBPF11 NBPF12 NBPF15 NBPF25P NBPF3 NBPF9 NBR1 NBR2 NCAPD2 NCAPD3 NCAPG NCAPG2 NCAPH NCAPH2 NCBP1 NCBP2 NCBP2AS2 NCDN NCEH1 NCF2
NCK1 NCK1-DT NCK2 NCKAP1 NCKAP1L NCKAP5L NCKIPSD NCLN NCOA1 NCOA2 NCOA3 NCOA4 NCOA5 NCOA6 NCOA7 NCOR1 NCOR2 NCR1 NCR3LG1 NCSTN NDC80 NDE1 NDEL1 NDFIP1 NDFIP2
NDFIP2-AS1 NDOR1 NDRG1 NDRG2 NDRG3 NDRG4 NDST1 NDST2 NDST3 NDUFA10 NDUFA11 NDUFA12 NDUFA13 NDUFA2 NDUFA3 NDUFA5 NDUFA6 NDUFA6-DT NDUFA7 NDUFA8 NDUFA9 NDUFAB1 NDUFAF1 NDUFAF2 NDUFAF2P1
NDUFAF3 NDUFAF4 NDUFAF5 NDUFAF6 NDUFAF7 NDUFAF8 NDUFB1 NDUFB10 NDUFB11 NDUFB2 NDUFB2-AS1 NDUFB3 NDUFB4 NDUFB5 NDUFB6 NDUFB7 NDUFB8 NDUFB9 NDUFC1 NDUFC2 NDUFC2-KCTD14 NDUFS1 NDUFS2 NDUFS3 NDUFS4
NDUFS5 NDUFS6 NDUFS7 NDUFS8 NDUFV1 NDUFV1-DT NDUFV2 NDUFV2-AS1 NDUFV3 NEAT1 NECAB3 NECAP1 NECAP2 NECTIN1 NECTIN2 NECTIN3 NEDD1 NEDD4 NEDD4L NEDD8 NEDD8-MDP1 NEDD9 NEGR1 NEIL1 NEIL2
NEK11 NEK2 NEK2-DT NEK3 NEK4 NEK6 NEK7 NEK8 NEK9 NELFA NELFB NELFCD NELFE NEMF NEMP1 NEMP2 NEMP2-DT NENF NEPRO-AS1 NES NET1 NEU1 NEU3 NEURL2 NEURL4
NEXN NEXN-AS1 NF1 NF2 NFAT5 NFATC1 NFATC2 NFATC2IP NFATC3 NFATC4 NFE2L1 NFE2L1-DT NFE2L2 NFE2L3 NFIA NFIA-AS2 NFIB NFIC NFIL3 NFIX NFKB1 NFKB2 NFKBIA NFKBIB NFKBID
NFKBIE NFKBIL1 NFKBIZ NFRKB NFS1 NFU1 NFX1 NFXL1 NFYA NFYB NFYC NGDN NGLY1 NGRN NHEJ1 NHERF1 NHERF2 NHLRC1 NHLRC3 NHLRC4 NHP2 NHSL1 NHSL3 NIBAN1 NIBAN2
NIBAN3 NICN1 NICOL1 NID1 NID2 NIF3L1 NIFK NIFK-AS1 NIN NINJ1 NINJ2-AS1 NINL NIP7 NIPA1 NIPA2 NIPAL1 NIPAL3 NIPBL NIPSNAP1 NIPSNAP2 NIPSNAP3A NIPSNAP3B NISCH NIT1 NIT2
NKAIN4 NKAPD1 NKAPL NKAPP1 NKILA NKIRAS1 NKIRAS2 NKRF NKTR NKX3-1 NLE1 NLGN1 NLGN2 NLK NLN NLRC3 NLRC5 NLRP1 NLRP14 NLRX1 NMB NMD3 NME1 NME1-NME2 NME2
NME6 NME7 NMI NMNAT1 NMRAL1 NMRAL2P NMRK1 NMT1 NMT2 NNAT NNMT NNT NOA1 NOAZFP NOB1 NOC2L NOC3L NOC4L NOCT NOD1 NOL10 NOL11 NOL12 NOL3 NOL4L
NOL6 NOL7 NOL8 NOL9 NOLC1 NOM1 NONO NOP10 NOP14 NOP16 NOP2 NOP53 NOP56 NOP58 NOP9 NOPCHAP1 NORAD NOS1AP NOS3 NOSIP NOTCH1 NOTCH2NLA NOTCH4 NOVA2 NOX4
NOX5 NOXA1 NOXO1 NPAS1 NPAS2 NPAT NPB NPC1 NPC2 NPDC1 NPHP1 NPHP3 NPHP3-ACAD11 NPHP3-AS1 NPHP4 NPIPB2 NPL NPLOC4 NPM1 NPM3 NPR2 NPRL2 NPRL3 NPTN NPW
NQO1 NQO1-DT NQO2 NQO2-AS1 NR1D2 NR1H2 NR1H3 NR2C1 NR2C2 NR2C2AP NR2F1 NR2F2 NR2F6 NR3C1 NR3C2 NR4A1 NR4A2 NR4A3 NRAD1 NRARP NRAV NRBF2 NRBP1 NRBP2 NRDC
NRDE2 NREP NRF1 NRGN NRIP1 NRIP3-DT NRL NRM NRN1 NRP1 NRP2 NRROS NRSN2 NRSN2-AS1 NRXN1 NRXN3 NSA2 NSD1 NSD2 NSD3 NSDHL NSL1 NSMAF NSMCE1 NSMCE1-DT
NSMCE2 NSMCE3 NSMCE4A NSMF NSRP1 NSUN2 NSUN3 NSUN4 NSUN5 NSUN6 NT5C NT5C2 NT5C3A NT5C3B NT5DC1 NT5DC2 NT5DC3 NT5E NT5M NTAQ1 NTHL1 NTMT1 NTPCR NTRAS NTRK1
NUAK2 NUB1 NUBP1 NUBP2 NUBPL NUCB1 NUCB2 NUCKS1 NUCLEOLIN NUDC NUDCD1 NUDCD2 NUDCD3 NUDT1 NUDT12 NUDT13 NUDT16 NUDT16-DT NUDT16L1 NUDT18 NUDT19 NUDT2 NUDT21 NUDT22 NUDT3
NUDT4 NUDT5 NUDT6 NUDT8 NUDT9 NUF2 NUFIP1 NUFIP2 NUMA1 NUMBL NUP107 NUP133 NUP153 NUP155 NUP160 NUP188 NUP205 NUP214 NUP35 NUP37 NUP42 NUP43 NUP50 NUP50-DT NUP54
NUP58 NUP62 NUP85 NUP88 NUP93 NUP93-DT NUP98 NUS1 NUSAP1 NUTM1 NUTM2A-AS1 NUTM2B-AS1 NVL NXF1 NXN NXPE3 NXT1 NXT2 OAF OARD1 OAS1 OAS2 OAS3 OAT OAZ1
OAZ2 OAZ3 OBSL1 OCEL1 OCIAD1 OCIAD2 OCLN OCRL ODAD1 ODAD3 ODAD4 ODAPH ODC1 ODF2 ODF2L ODR4 OFD1 OGA OGDH OGFOD1 OGFOD2 OGFOD3 OGFRL1 OGG1 OGT
OIP5 OIP5-AS1 OLA1 OLFM1 OLMALINC OOSP4B OPA1 OPA3 OPN3 OPRL1 OPTN OR10D3 OR2W4P OR4A13P OR4K17 OR51E1 OR56A3 OR5B10P OR5B15P OR5BC1P OR5C1 OR5M2P OR5W1P OR6R1P ORAI1
ORAI3 ORC1 ORC2 ORC3 ORC4 ORC5 ORC6 ORMDL1 ORMDL2 OS9 OSBP OSBP2 OSBPL10 OSBPL11 OSBPL3 OSBPL5 OSBPL7 OSBPL8 OSBPL9 OSCAR OSCP1 OSER1 OSER1-DT OSGEP OSGEPL1
OSGEPL1-AS1 OSGIN1 OSGIN2 OSMR OSTC OSTF1 OSTM1 OTOA OTOGL OTUB1 OTUD1 OTUD3 OTUD4 OTUD5 OTUD6B OTUD6B-AS1 OTUD7B OTULIN OTULIN-DT OVCA2 OVOL1-AS1 OXCT1 OXLD1 OXNAD1 OXR1
OXSM OXSR1 P2RX4 P2RX6 P2RX7 P2RY11 P2RY6 P3H1 P3H2 P3H2-AS1 P3H3 P3H4 P4HA1 P4HA2 P4HB P4HTM PA2G4 PAAF1 PABIR1 PABIR2 PABIR3 PABPC1 PABPC1L PABPC4 PABPC5-AS1
PABPN1 PACC1 PACRG PACRGL PACS1 PACS2 PACSIN2 PAF1 PAFAH1B1 PAFAH1B2 PAFAH1B3 PAFAH2 PAGR1 PAICS PAIP1 PAIP2 PAIP2B PAK1IP1 PAK2 PAK4 PALB2 PALD1 PALLD PALMD PALS1
PALS2 PAM PAM16 PAN3 PANK1 PANK1-AS1 PANK2 PANK3 PANK4 PANO1 PAOX PAPLN PAPOLA PAPOLG PAPPA PAPSS1 PAPSS2 PAQR3 PAQR4 PAQR8 PARAIL PARD3 PARD3B PARD6A PARD6G
PARD6G-AS1 PARG PARGP1 PARK7 PARL PARN PARP1 PARP10 PARP11 PARP12 PARP14 PARP16 PARP2 PARP3 PARP4 PARP6 PARP9 PARPBP PARS2 PARVA PARVB PASK PATJ PATL1 PATL1-DT
PATL2 PATZ1 PAWR PAWRP1 PAX4 PAX5 PAX8 PAX8-AS1 PAXBP1 PAXBP1-AS1 PAXBP1P1 PAXIP1 PAXIP1-DT PBDC1 PBLD PBRM1 PBX1 PBX2 PBX3 PBXIP1 PC PCAT19 PCBD2 PCBP1 PCBP1-AS1
PCBP2 PCBP4 PCCA PCCB PCDH1 PCDH10 PCDH10-DT PCDH18 PCDH19 PCDH7 PCDH9 PCDHAC2 PCDHB4 PCED1A PCED1B PCF11 PCGF1 PCGF2 PCGF3 PCGF3-AS1 PCGF5 PCGF6 PCID2 PCIF1 PCK2
PCLAF PCLO PCM1 PCMT1 PCMTD1 PCMTD2 PCNA PCNP PCNT PCNX1 PCNX3 PCNX4 PCNX4-DT PCOLCE PCOLCE-AS1 PCP2 PCSK5 PCSK7 PCTP PCYOX1 PCYT1A PDAP1 PDCD10 PDCD11 PDCD2
PDCD2L PDCD4 PDCD5 PDCD6 PDCD6IP PDCD7 PDCL PDCL3 PDE1B PDE2A PDE3A PDE4A PDE4B PDE4D PDE4D-AS1 PDE6D PDE7A PDE7B PDE8A PDF PDGFA PDGFB PDGFC PDGFD PDHA1
PDHB PDHX PDIA3 PDIA4 PDIA5 PDIA6 PDIK1L PDK1 PDK2 PDK3 PDK4 PDLIM1 PDLIM2 PDLIM3 PDLIM4 PDLIM5 PDLIM7 PDP1 PDP2 PDPK1 PDPR2P PDRG1 PDS5A PDS5B PDSS1
PDSS2 PDXDC1 PDXK PDXP PDXP-DT PDZD11 PDZD2 PDZD7 PDZD8 PEAK1 PEAR1 PEBP4 PECAM1 PECR PEDS1 PEDS1-UBE2V1 PEF1 PEG10 PELI1 PELI3 PELP1 PELP1-DT PEMT PEPD PER1
PER2 PERP PES1 PET100 PET117 PEX1 PEX10 PEX11A PEX11B PEX11G PEX12 PEX13 PEX14 PEX16 PEX19 PEX2 PEX26 PEX3 PEX39 PEX5 PEX5L PEX6 PEX7 PFAS PFDN1
PFDN2 PFDN4 PFDN5 PFDN6 PFKFB2 PFKFB3 PFKFB3-AS1 PFKFB4 PFKL PFKM PFKP PFN1 PFN2 PFN4 PGAM1 PGAM1P11 PGAM2 PGAM5 PGAP1 PGAP2 PGAP3 PGAP4 PGBD2 PGBD4 PGD
PGF PGGHG PGGT1B PGK1 PGK2 PGM1 PGM2 PGM2L1 PGM3 PGM5P2 PGP PGPEP1 PGRMC1 PGRMC2 PGS1 PHACTR1 PHACTR2 PHACTR4 PHAF1 PHAX PHB1 PHB2 PHC1 PHC2 PHC3
PHETA1 PHETA2 PHF1 PHF10 PHF11 PHF12 PHF13 PHF14 PHF19 PHF2 PHF20 PHF20L1 PHF21A PHF23 PHF3 PHF5A PHF6 PHF7 PHF8 PHGDH PHIP PHKB PHKG2 PHLDA1 PHLDA1-AS1
PHLDA2 PHLDA3 PHLDB1 PHLDB2 PHLDB3 PHLPP1 PHOSPHO1 PHOSPHO2 PHPT1 PHRF1 PHTF1 PHTF2 PHYH PHYHD1 PHYHIP PHYKPL PI4K2A PI4K2B PI4KA PI4KB PIAS1 PIAS2 PIAS3 PIAS4 PIBF1
PICALM PICART1 PICK1 PIDD1 PIERCE1 PIERCE2 PIEZO1 PIF1 PIGA PIGB PIGBOS1 PIGC PIGF PIGG PIGH PIGK PIGL PIGM PIGN PIGO PIGO-AS1 PIGP PIGQ PIGS PIGT
PIGU PIGV PIGW PIGX PIGZ PIH1D1 PIH1D2 PIK3C2A PIK3C2B PIK3C2G PIK3C3 PIK3CA PIK3CA-DT PIK3CB PIK3CD PIK3CD-AS1 PIK3CD-AS2 PIK3IP1 PIK3R1 PIK3R2 PIK3R3 PIK3R4 PIK3R6 PIKFYVE PIM1
PIM2 PIM3 PIMREG PIN1 PIN1-DT PIN4 PINK1 PINX1 PIP4K2A PIP4K2B PIP4K2C PIP4P1 PIP5K1A PIP5KL1 PIPOX PIR PISD PITHD1 PITPNA PITPNA-AS1 PITPNB PITPNC1 PITPNM2 PITRM1 PITX2
PJA1 PJA2 PJVK PKD1 PKD1L2 PKD2 PKD2L2 PKIA PKIB PKIG PKM PKMYT1 PKN2 PKN3 PKNOX1 PKP2 PKP4 PLA2G12A PLA2G15 PLA2G4C PLA2G4E-AS1 PLA2R1 PLAAT1 PLAAT3 PLAG1
PLAGL1 PLAGL2 PLAT PLAU PLAUR PLBD2 PLCB4 PLCD1 PLCD3 PLCD4 PLCG1 PLCG1-AS1 PLCH1 PLCXD1 PLCXD2 PLD1 PLD2 PLD3 PLEC PLEKHA1 PLEKHA3 PLEKHA4 PLEKHA5 PLEKHA6 PLEKHA7
PLEKHA8 PLEKHA8P1 PLEKHB1 PLEKHB2 PLEKHF1 PLEKHF2 PLEKHG1 PLEKHG2 PLEKHG3 PLEKHG4 PLEKHH1 PLEKHH2 PLEKHH3 PLEKHJ1 PLEKHM1 PLEKHM1P1 PLEKHM2 PLEKHM3 PLEKHO1 PLEKHO2 PLG PLGRKT PLIN2 PLK1 PLK2
PLK3 PLK4 PLK5 PLOD1 PLOD2 PLOD3 PLP2 PLPBP PLPP1 PLPP2 PLPP4 PLPP5 PLPP6 PLPPR1 PLRG1 PLS1 PLS3 PLS3-AS1 PLSCR1 PLSCR3 PLSCR4 PLTP PLVAP PLXDC1 PLXNA2
PLXNB2 PLXNC1 PLXND1 PM20D1 PM20D2 PMAIP1 PMCH PMEL PMEPA1 PMF1 PMF1-BGLAP PMFBP1 PML PMP22 PMPCA PMPCB PMS1 PMS2 PMS2CL PMS2P3 PMS2P4 PMVK PNCK PNISR PNKD
PNKP PNMA1 PNN PNO1 PNP PNPLA2 PNPLA3 PNPLA4 PNPLA6 PNPLA8 PNPO PNPT1 PNRC1 PNRC1-DT PNRC2 POC1A POC5 PODNL1 PODXL POFUT1 POFUT2 POFUT3 POFUT4 POGK POGLUT1
POGLUT2 POGLUT3 POLA2 POLB POLD1 POLD2 POLD3 POLD4 POLDIP2 POLDIP3 POLE POLE2 POLE3 POLE4 POLG POLG-DT POLG2 POLH POLI POLL POLM POLN POLQ POLR1A POLR1C
POLR1E POLR1F POLR1G POLR1H POLR1HASP POLR2B POLR2C POLR2D POLR2E POLR2F POLR2G POLR2H POLR2I POLR2J2 POLR2J2-UPK3BL1 POLR2J3-UPK3BL2 POLR2J4 POLR2K POLR2L POLR2M POLR3A POLR3B POLR3C POLR3D POLR3E
POLR3F POLR3G POLR3GL POLR3K POLRMT POM121 POM121C POMGNT1 POMK POMP POMT1 POMT2 POMZP3 PON2 POP1 POP4 POP5 POP7 POPDC2 POR PORCN PORCN-DT POT1 POU2AF1 POU2F1
POU2F2 POU6F1 PPA1 PPA2 PPAN PPAN-P2RY11 PPARD PPARGC1B PPAT PPCDC PPCS PPDPF PPFIA1 PPFIA3 PPFIA4 PPFIBP1 PPFIBP2 PPHLN1 PPIA PPIB PPIC PPID PPIE PPIG PPIH
PPIL1 PPIL2 PPIL3 PPIL4 PPIL6 PPIP5K2 PPM1A PPM1B PPM1D PPM1F PPM1G PPM1H PPM1J PPM1K PPM1K-DT PPM1L PPM1M PPM1N PPME1 PPOX PPP1CA PPP1CB PPP1CC PPP1R10 PPP1R11
PPP1R12A PPP1R12A-AS1 PPP1R12B PPP1R12C PPP1R13B PPP1R13B-DT PPP1R13L PPP1R14B PPP1R14B-AS1 PPP1R15A PPP1R15B PPP1R16A PPP1R16B PPP1R18 PPP1R2 PPP1R21 PPP1R26 PPP1R27 PPP1R35 PPP1R35-AS1 PPP1R37 PPP1R3B PPP1R3C PPP1R3D PPP1R3E
PPP1R3F PPP1R42 PPP1R7 PPP1R8 PPP1R9A PPP1R9B PPP2CA PPP2CB PPP2R1A PPP2R1B PPP2R2A PPP2R2D PPP2R3A PPP2R3B PPP2R5A PPP2R5B PPP2R5C PPP2R5D PPP2R5E PPP3CA PPP3CA-DT PPP3CB PPP3CB-AS1 PPP3CC PPP3R1
PPP4C PPP4R1 PPP4R2 PPP4R3A PPP4R3B PPP4R3B-DT PPP5C PPP5D1P PPP6C PPP6R1 PPP6R2 PPP6R3 PPRC1 PPT1 PPT2 PPT2-EGFL8 PPTC7 PPWD1 PQBP1 PRADC1 PRAF2 PRAG1 PRANCR PRC1 PRCC
PRCP PRDM1 PRDM10 PRDM10-DT PRDM11 PRDM15 PRDM2 PRDM4 PRDM5 PRDM8 PRDX1 PRDX2 PRDX4 PRDX5 PRDX6 PREB PRECSIT PRELID1 PRELID2 PRELID3A PRELID3B PREP PREPL PREX1 PREX2
PRH1 PRH1-PRR4 PRICKLE1 PRICKLE3 PRIM2 PRIMPOL PRKAA1 PRKAB1 PRKAB1-AS1 PRKAB2 PRKACA PRKACB PRKAG1 PRKAG2 PRKAR1A PRKAR1B PRKAR2A-AS1 PRKAR2B PRKCA PRKCB PRKCD PRKCE PRKCG PRKCH PRKCH-AS1
PRKCI PRKCQ PRKCQ-AS1 PRKCSH PRKD1 PRKD2 PRKD3 PRKD3-DT PRKDC PRKG1-AS1 PRKN PRKRA PRKRIP1 PRKX PRLR PRMT1 PRMT2 PRMT2IP PRMT3 PRMT5 PRMT5-DT PRMT6 PRMT7 PRMT9 PRNP
PROB1 PROCA1 PROCR PRORSD1P PROS1 PROSER1 PROSER2 PROSER3 PROX1 PROX1-AS1 PRP4K PRPF18 PRPF19 PRPF3 PRPF31 PRPF38A PRPF38B PRPF39 PRPF39-DT PRPF4 PRPF40A PRPF40B PRPF6 PRPF8 PRPS1
PRPS2 PRPSAP1 PRPSAP2 PRR11 PRR12 PRR13 PRR14 PRR14L PRR15 PRR29 PRR29-AS1 PRR3 PRR4 PRR5L PRR7 PRRC1 PRRC2A PRRC2C PRRG1 PRRG2 PRRT1 PRRT2 PRRT3 PRRT3-AS1 PRSS2
PRSS23 PRSS27 PRSS3 PRTG PRUNE1 PRUNE2 PRXL2A PRXL2B PRXL2C PSAP PSAT1 PSCA PSD PSD3 PSEN1 PSEN2 PSIP1 PSKH1 PSMA1 PSMA2 PSMA3 PSMA3-AS1 PSMA4 PSMA5 PSMA6
PSMA7 PSMB1 PSMB10 PSMB4 PSMB5 PSMB6 PSMB7 PSMB8 PSMB8-AS1 PSMB9 PSMC1 PSMC2 PSMC3 PSMC3IP PSMC4 PSMC5 PSMC6 PSMD1 PSMD10 PSMD11 PSMD12 PSMD13 PSMD14 PSMD14-DT PSMD2
PSMD3 PSMD4 PSMD5 PSMD6 PSMD7 PSMD7-DT PSMD8 PSMD9 PSME1 PSME2 PSME3 PSME3IP1 PSME4 PSMF1 PSMG1 PSMG2 PSMG3 PSMG3-AS1 PSMG4 PSORS1C1 PSPC1 PSPH PSRC1 PSTK PSTPIP2
PTAR1 PTBP1 PTBP2 PTBP3 PTCD1 PTCD2 PTCD3 PTCH1 PTDSS1 PTDSS2 PTEN PTGDS PTGER4 PTGES2 PTGES2-DT PTGES3 PTGES3L PTGES3L-AARSD1 PTGFRN PTGIR PTGR1 PTGR2 PTGS1 PTGS2 PTK2
PTK2B PTK6 PTMA PTMS PTOV1 PTOV1-AS1 PTP4A1 PTP4A2 PTP4A3 PTPA PTPDC1 PTPMT1 PTPN1 PTPN11 PTPN12 PTPN13 PTPN14 PTPN18 PTPN2 PTPN21 PTPN22 PTPN23 PTPN23-DT PTPN4 PTPN7
PTPRA PTPRB PTPRC PTPRCAP PTPRE PTPRF PTPRG PTPRG-AS1 PTPRK PTPRM PTPRR PTRH1 PTRH2 PTRHD1 PTS PTTG1 PTTG1IP PTX3 PUDP PUF60 PUM1 PUM2 PUM3 PURA PURB
PURG PUS1 PUS10 PUS3 PUS7 PUS7L PUSL1 PVR PVT1 PWP1 PWWP2A PWWP3A PXDC1 PXDN PXK PXMP2 PXMP4 PXN PXN-AS1 PXT1 PXYLP1 PYCARD PYCR1 PYCR2 PYCR3
PYGB PYGL PYGO1 PYGO2 PYM1 PYROXD1 PYROXD2 PYURF QARS1 QDPR QKI QPCT QPCTL QRICH1 QRSL1 QSER1 QSOX1 QTGAL QTMAN QTRT1 QTRT2 R3HCC1 R3HCC1L R3HDM1 R3HDM2
R3HDM2-DT R3HDM4 RAB10 RAB11A RAB11B RAB11B-AS1 RAB11FIP1 RAB11FIP2 RAB11FIP3 RAB11FIP5 RAB12 RAB13 RAB14 RAB15 RAB18 RAB1A RAB1B RAB21 RAB22A RAB23 RAB24 RAB26 RAB27A RAB28 RAB2A
RAB2B RAB30 RAB30-DT RAB31 RAB32 RAB33B RAB33B-AS1 RAB34 RAB35 RAB35-AS1 RAB36 RAB38 RAB3A RAB3B RAB3D RAB3GAP1 RAB3GAP2 RAB3IP RAB3IP-DT RAB40B RAB40C RAB43 RAB4B RAB5A RAB5B
RAB5C RAB5IF RAB6A RAB7A RAB8A RAB8B RAB9A RABAC1 RABEP1 RABEP2 RABEPK RABGAP1 RABGAP1L RABGAP1L-AS1 RABGAP1L-DT RABGEF1 RABGGTA RABGGTB RABIF RABL2A RABL2B RABL3 RABL6 RAC1 RAC2
RACGAP1 RACK1 RAD1 RAD17 RAD17P1 RAD18 RAD21 RAD21-AS1 RAD21L1 RAD23A RAD23B RAD50 RAD51 RAD51-AS1 RAD51AP1 RAD51B RAD51C RAD51D RAD52 RAD54B RAD54L RAD9A RAD9B RADIL RAE1
RAET1G RAET1L RAF1 RAG1 RAI14 RALA RALB RALBP1 RALGAPA1 RALGAPA2 RALGAPB RALGDS RALGPS1 RALGPS2 RALY RAMAC RAMP2-AS1 RAN RANBP1 RANBP10 RANBP2 RANBP3 RANBP3-DT RANBP6 RANBP9
RANGAP1 RANGRF RAP1B RAP1GDS1 RAP2A RAP2B RAP2C RAP2C-AS1 RAPGEF1 RAPGEF2 RAPGEF3 RAPGEF4 RAPGEF5 RAPGEFL1 RAPH1 RARA RARB RARG RARS1 RARS2 RASA1 RASA2 RASAL2 RASAL2-AS1 RASD1
RASGRF2 RASGRP2 RASGRP3 RASIP1 RASL11A RASL11B RASSF1 RASSF1-AS1 RASSF2 RASSF3 RASSF3-AS1 RASSF4 RASSF7 RASSF8 RASSF8-AS1 RASSF9 RAVER1 RAVER2 RB1 RB1-DT RB1CC1 RBAK RBAK-RBAKDN RBBP4 RBBP5
RBBP6 RBBP7 RBBP8 RBBP8-AS1 RBBP9 RBCK1 RBFA RBFOX2 RBIS RBKS RBL2 RBM10 RBM12 RBM12B RBM12B-DT RBM14 RBM14-RBM4 RBM15 RBM15-AS1 RBM17 RBM18 RBM19 RBM20 RBM22 RBM23
RBM24 RBM25 RBM26 RBM26-AS1 RBM27 RBM27-POU4F3 RBM3 RBM33 RBM33-DT RBM34 RBM38 RBM39 RBM4 RBM41 RBM42 RBM43 RBM45 RBM47 RBM48 RBM4B RBM5 RBM6 RBM7 RBM8A RBMS1
RBMS3 RBMS3-AS3 RBMX RBMX2 RBMXL1 RBP1 RBP5 RBPJ RBPMS RBSN RBX1 RC3H2 RCAN1 RCAN3 RCBTB1 RCBTB2 RCC1 RCC1L RCC2 RCCD1 RCE1 RCL1 RCN1 RCN2 RCN3
RCOR1 RCOR2 RCOR3 RDH10 RDH11 RDH12 RDH13 RDH14 RDH5 RDM1P5 RDUR RDX REC8 RECK RECQL RECQL5 REEP2 REEP3 REEP4 REEP5 REL REL-DT RELA RELB RELCH
RELL1 RELL2 RELT REM2 REN REPIN1 REPS1 RER1 RERE RESF1 REST RETREG2 RETREG3 RETSAT REV1 REV3L REX1BD REXO1 REXO2 REXO4 REXO5 RF02164 RFC1 RFC2 RFC4
RFESD RFFL RFK RFPL3 RFT1 RFTN1 RFTN2 RFWD3 RFX1 RFX2 RFX3 RFX4 RFX5 RFX5-AS1 RFX7 RFXANK RFXAP RGCC RGL1 RGL2 RGMB RGMB-AS1 RGP1 RGPD8 RGS10
RGS11 RGS12 RGS14 RGS17 RGS19 RGS2 RGS20 RGS3 RGS4 RGS5 RGS6 RGS9 RGS9BP RGSL1 RHBDD1 RHBDD2 RHBDD3 RHBDF1 RHBDF2 RHBDL1 RHBDL2 RHCE RHEB RHEBL1 RHEX
RHOA RHOB RHOBTB1 RHOBTB2 RHOBTB3 RHOC RHOD RHOF RHOG RHOH RHOJ RHOQ RHOT1 RHOT2 RHPN1 RHPN1-AS1 RIBC1 RIBC2 RIC1 RIC8A RIC8B RICTOR RIDA RIF1 RIGI
RILP RILPL1 RILPL2 RIMKLB RIMOC1 RIN1 RIN2 RIN3 RING1 RINL RINT1 RIOK1 RIOK2 RIOK3 RIOX1 RIOX2 RIPK1 RIPK2 RIPOR1 RIPOR2 RIT1 RITA1 RLF RLIG1 RMC1
RMDN1 RMDN2 RMDN3 RMI1 RMI2 RMND1 RMND5B RMP24 RMP64 RMRP RN7SK RN7SKP11 RN7SKP114 RN7SKP129 RN7SKP136 RN7SKP175 RN7SKP190 RN7SKP196 RN7SKP197 RN7SKP213 RN7SKP216 RN7SKP38 RN7SKP80 RN7SKP9 RN7SL1
RN7SL117P RN7SL181P RN7SL2 RN7SL3 RN7SL30P RN7SL36P RN7SL38P RN7SL446P RN7SL468P RN7SL477P RN7SL480P RN7SL521P RN7SL523P RN7SL525P RN7SL598P RN7SL645P RN7SL692P RN7SL704P RN7SL73P RN7SL774P RN7SL820P RN7SL832P RN7SL834P RNA5S12 RNA5S17
RNA5SP139 RNA5SP146 RNA5SP152 RNA5SP162 RNA5SP21 RNA5SP258 RNA5SP283 RNA5SP481 RNA5SP493 RNA5SP527 RNA5SP532 RNA5SP60 RNASE1 RNASE11-AS1 RNASE4 RNASEH1 RNASEH1-DT RNASEH2A RNASEH2C RNASEK RNASEK-C17orf49 RNASEL RNASET2 RND1 RND2
RND3 RNF10 RNF103 RNF103-CHMP3 RNF11 RNF111 RNF113A RNF114 RNF115 RNF121 RNF122 RNF123 RNF126 RNF13 RNF130 RNF135 RNF138 RNF139 RNF139-DT RNF14 RNF141 RNF144B RNF145 RNF146 RNF149
RNF152 RNF166 RNF167 RNF168 RNF169 RNF170 RNF181 RNF185 RNF19A RNF19B RNF2 RNF20 RNF207 RNF213 RNF213-AS1 RNF214 RNF215 RNF216 RNF216P1 RNF217 RNF217-AS1 RNF220 RNF222 RNF224 RNF25
RNF26 RNF31 RNF32 RNF32-DT RNF34 RNF38 RNF40 RNF41 RNF43 RNF44 RNF5 RNF6 RNF7 RNF8 RNFT1 RNFT1-DT RNFT2 RNGTT RNH1 RNLS RNMT RNPC3 RNPC3-DT RNPEP RNPEPL1
RNPS1 RNU1-1 RNU1-125P RNU1-19P RNU1-2 RNU1-36P RNU1-77P RNU1-83P RNU1-88P RNU12 RNU2-17P RNU2-2 RNU2-33P RNU2-34P RNU2-37P RNU2-52P RNU2-5P RNU2-64P RNU2-6P RNU4-1 RNU4-2 RNU4-38P RNU4-60P RNU4-83P RNU4-89P
RNU4ATAC RNU5A-1 RNU5A-8P RNU5B-1 RNU5B-4P RNU5D-1 RNU5E-1 RNU5E-4P RNU5E-6P RNU5F-1 RNU5F-3P RNU6-1 RNU6-1105P RNU6-1113P RNU6-1161P RNU6-1223P RNU6-1231P RNU6-1300P RNU6-176P RNU6-221P RNU6-324P RNU6-431P RNU6-481P RNU6-520P RNU6-604P
RNU6-693P RNU6-797P RNU6-806P RNU6-821P RNU6-842P RNU6-859P RNU6-9 RNU6-913P RNU6-92P RNU6-936P RNU6-951P RNU6ATAC RNU6ATAC40P RNU7-103P RNU7-134P RNU7-27P RNVU1-1 RNVU1-14 RNVU1-18 RNVU1-19 RNVU1-2 RNVU1-21 RNVU1-22 RNVU1-24 RNVU1-26
RNVU1-27 RNVU1-28 RNVU1-2A RNVU1-3 RNVU1-31 RNVU1-34 RNVU1-4 RNVU1-7 RNY1 RNY1P11 RNY3 RNY4P14 RO60 ROBO1 ROBO3 ROBO4 ROCK1 ROCK1P1 ROCK2 ROGDI ROM1 ROMO1 ROPN1L ROR1 RORA
RORA-AS1 RP1 RP2 RPA2 RPA3 RPAIN RPAP1 RPAP2 RPAP3 RPE RPF1 RPF2 RPGR RPGRIP1L RPH3AL RPIA RPL10 RPL10A RPL10P15 RPL11 RPL12 RPL13 RPL13A RPL13AP11 RPL13P5
RPL14 RPL15 RPL17 RPL17-C18orf32 RPL17P11 RPL17P14 RPL18A RPL18P12 RPL19 RPL21 RPL21P99 RPL22 RPL22L1 RPL23 RPL23A RPL23AP5 RPL23AP66 RPL23AP7 RPL23AP79 RPL23AP82 RPL24 RPL26 RPL26L1 RPL26L1-AS1 RPL27
RPL27A RPL28 RPL29 RPL3 RPL30 RPL30P12 RPL31 RPL31P29 RPL31P32 RPL32 RPL32P3 RPL34 RPL34-DT RPL35 RPL35A RPL35AP14 RPL36 RPL36A RPL36A-HNRNPH2 RPL36AL RPL36P20 RPL36P6 RPL37 RPL37A RPL37A-DT
RPL38 RPL39 RPL39L RPL4 RPL41 RPL5 RPL6 RPL7 RPL7A RPL7AP74 RPL7L1 RPL7P50 RPL7P52 RPL8 RPL9 RPL9P24 RPLP0 RPLP1 RPLP2 RPLP2P4 RPN1 RPN2 RPP21 RPP25L RPP30
RPP38 RPP38-DT RPP40 RPPH1 RPRD1A RPRD1B RPRD2 RPS10 RPS10-NUDT3 RPS11 RPS12 RPS13 RPS14 RPS15 RPS15A RPS15AP37 RPS16 RPS17 RPS18 RPS18P3 RPS19 RPS19BP1 RPS2 RPS20 RPS21
RPS21-DT RPS23 RPS24 RPS25 RPS26 RPS26P59 RPS26P9 RPS27 RPS27A RPS27L RPS27P30 RPS28 RPS29 RPS2P46 RPS3 RPS3A RPS3AP18 RPS3AP22 RPS4X RPS4XP16 RPS5 RPS5P6 RPS6 RPS6KA1 RPS6KA2
RPS6KA4 RPS6KB1 RPS6KB2 RPS6KC1 RPS6KL1 RPS6P10 RPS7 RPS8 RPS9 RPSA RPSAP31 RPTOR RPUSD1 RPUSD2 RPUSD3 RPUSD4 RRAD RRAGA RRAGB RRAGC RRAGC-DT RRAS RRAS2 RRBP1 RREB1
RRM1 RRM2 RRM2B RRN3 RRN3P1 RRP1 RRP12 RRP15 RRP1B RRP36 RRP7A RRP7BP RRP8 RRP9 RRS1 RRS1-DT RSAD1 RSBN1 RSBN1L RSF1 RSL1D1 RSL24D1 RSPH1 RSPH1-DT RSPH14
RSPH3 RSPH4A RSPO2 RSPRY1 RSRC1 RSRC2 RSRP1 RSU1 RTBDN RTCA RTCB RTEL1 RTEL1-TNFRSF6B RTF1 RTF2 RTKN RTL10 RTL5 RTL6 RTL8A RTL8B RTL8C RTN2 RTN3 RTN4
RTN4IP1 RTN4RL1 RTRAF RTTN RUBCN RUFY1 RUFY2 RUFY3 RUMY1 RUMY2 RUNDC1 RUNX1T1 RUNX3 RUSC1 RUSC1-AS1 RUSC2 RUSF1 RUSF1-DT RUVBL1 RUVBL1-AS1 RUVBL2 RWDD1 RWDD2A RWDD2B RWDD3
RWDD3-DT RWDD4 RXFP4 RXRA RXRB RXYLT1 RYK RYR3 S100A1 S100A10 S100A11 S100A13 S100A14 S100A16 S100A2 S100A3 S100A4 S100A6 S100PBP S1PR1 S1PR2 S1PR3 SAAL1 SAC3D1 SACK1D
SACK1G SACM1L SAE1 SAFB SAFB2 SAMD13 SAMD14 SAMD15 SAMD3 SAMD4A SAMD4B SAMD5 SAMD8 SAMD9 SAMHD1 SAMM50 SAMSN1 SAMTOR SANBR SAP130 SAP18 SAP30 SAP30-DT SAP30BP SAP30L
SAP30L-AS1 SAPCD1 SAR1A SAR1B SARAF SARM1 SARNP SARS1 SARS2 SART1 SART3 SASH1 SASS6 SAT1 SAT1-DT SAT2 SATB2 SAV1 SAXO1 SAXO2 SAXO6 SAYSD1 SBDS SBDSP1 SBF1
SBF2 SBF2-AS1 SBNO1 SBNO1-AS1 SBNO2 SBSPON SC5D SCAANT1 SCAF1 SCAF11 SCAF4 SCAF8 SCAI SCAMP1 SCAMP1-AS1 SCAMP2 SCAMP3 SCAMP4 SCAMP5 SCAP SCAPER SCARB1 SCARB2 SCARF1 SCARNA16
SCARNA17 SCARNA2 SCARNA7 SCAT1 SCCPDH SCD SCD5 SCFD1 SCFD2 SCHIP1 SCLT1 SCLY SCMH1 SCMH1-DT SCML1 SCML4 SCN1B SCN3B SCN9A SCNN1A SCO1 SCO2 SCOC SCP2 SCPEP1
SCRIB SCRN1 SCRN2 SCRN3 SCTR SCUBE3 SCX SCYL1 SCYL2 SCYL2P1 SCYL3 SDAD1 SDAD1P1 SDC2 SDC4 SDCBP SDCBP2 SDCBP2-AS1 SDCCAG8 SDE2 SDF2 SDF2L1 SDF4 SDHA SDHAF1
SDHAF2 SDHAF3 SDHAF4 SDHAP1 SDHAP2 SDHAP3 SDHAP4 SDHB SDHC SDHD SDR39U1 SDSL SEC11A SEC11C SEC13 SEC14L1 SEC14L2 SEC16A SEC1P SEC22A SEC22B SEC23A SEC23B SEC23IP SEC24A
SEC24B SEC24B-AS1 SEC24C SEC24D SEC31A SEC61A1 SEC61A2 SEC61B SEC61G SEC61G-DT SEC62 SEC63 SECISBP2 SECISBP2L SEH1L SEL1L SELE SELENBP1 SELENOF SELENOH SELENOI SELENOK SELENON SELENOO SELENOOLP
SELENOS SELENOT SELENOW SELL SELPLG SEM1 SEMA3B SEMA3F-AS1 SEMA3G SEMA4A SEMA4B SEMA4C SEMA4D SEMA4F SEMA4G SEMA6A SEMA6C SEMA6D SEMA7A SENP1 SENP2 SENP3 SENP5 SENP6 SENP8
